GO term: 5'-(N(7)-methyl 5'-triphosphoguanosine)-[mRNA] diphosphatase activity
Species: Schizosaccharomyces pombe
Database: Gene Ontology annotations
Description: Catalysis of the reaction: a 5'-end (N2,N2,N7-trimethyl 5'-triphosphoguanosine)-ribonucleoside in mRNA + H2O = a 5'-end diphospho-ribonucleoside in mRNA + 2 H+ + N7-methyl-GMP. Can also use (N7-methyl 5'-triphosphoguanosine)-ribonucleoside in mRNA as a substrate.
Identifier: GO:0140932
Synonyms: m(7)GpppN m(7)GMP phosphohydrolase activity; m(7)GpppX diphosphatase activity; m(7)GpppX pyrophosphatase activity
Parent terms: is a pyrophosphatase activity
Aspect: molecular function
Evidence codes: EXP inferred from experiment; IDA direct assay; IEA electronic annotation

Genes annotated directly (2):
- nhm1 (m7G(5')pppN diphosphatase): enables, IDA PMID:12366830; IEA
- dcp2 (mRNA-decapping complex catalytic subunit Dcp2): enables, IDA PMID:16341225; IDA PMID:18280239; IDA PMID:27183195; IDA (part of mRNA methylguanosine-cap decapping) PMID:27354705; 1 more
